Set: Bejel
Species: Homo sapiens
Database: Enrichr library Rare Diseases GeneRIF Gene Lists
Set type: genes associated with a disease
Resource: https://www.ncbi.nlm.nih.gov/gene/about-generif

Genes (23):
TLR4 CXCL10 TLR2 IL17A CXCL13 KIR2DS4 CFH IFNG TBK1 LAMC2 TLR1 CFHR1 HLA-DRB1 IFNB1 IRF3 CST3 CXCL8 HLA-C CXCR5 IL10 FN1 TLR6 DEFB103B
